# trabecula cranii

Organism: Danio rerio
Source: Alliance of Genome Resources curated wild-type expression
Aspect: zebrafish anatomy

Paired thin medially aligned bar of cartilage that extends from the anterior end of the chondrocranium to just anterior to the anterior end of the notochord. The posterior ends of the trabeculae cranii are continuous with the parachordal cartilages, and they enclose the hypophyseal fenestra.

Genes expressed here (16):
- col5a1 (collagen type V alpha 1 chain): (Larval:Protruding-mouth, RNA in situ) PMID:20102740
- emilin1b (elastin microfibril interfacer 1b): (Hatching:Long-pec, RNA in situ) PMID:18095348
- enpp2 (ectonucleotide pyrophosphatase/phosphodiesterase 2): (Hatching:Pec-fin, RNA in situ) PMID:22821873; (Larval:Protruding-mouth, RNA in situ) PMID:22821873
- sox9a (SRY-box transcription factor 9a): (Hatching:Long-pec, RNA in situ) PMID:21129728; (Hatching:Long-pec, RNA in situ) PMID:22016187; 2 more
- tgds (TDP-glucose 4,6-dehydratase): (Larval:Day 5, RNA in situ) PMID:41159851
- col11a1a (collagen, type XI, alpha 1a): (Hatching:Long-pec, RNA in situ) PMID:20102740
- col2a1a (collagen, type II, alpha 1a): (Hatching:Long-pec, RNA in situ) PMID:20102740; (Hatching:Long-pec, RNA in situ) PMID:21093584; 1 more
- col11a1b (collagen, type XI, alpha 1b): (Larval:Protruding-mouth, RNA in situ) PMID:20102740
- atoh8 (atonal bHLH transcription factor 8): (Larval:Day 5, RNA in situ) PMID:40152384
- rspo2 (R-spondin 2): (Hatching:Long-pec, RNA in situ) PMID:33712657
- nog3 (noggin 3): (Hatching:Long-pec, RNA in situ) PMID:10491267
- runx2a (RUNX family transcription factor 2a): (Hatching:Long-pec, RNA in situ) PMID:17013873; (Hatching:Long-pec, RNA in situ) PMID:33712657
- rspo3 (R-spondin 3): (Hatching:Long-pec, RNA in situ) PMID:33712657
- col11a2 (collagen, type XI, alpha 2): (Hatching:Long-pec, RNA in situ) PMID:20102740; (Larval:Protruding-mouth, RNA in situ) PMID:20102740
- runx2b (RUNX family transcription factor 2b): (Hatching:Long-pec, RNA in situ) PMID:17013873
- ctsk (cathepsin K): (Hatching:Long-pec, RNA in situ) PMID:24567948

Identifier: ZFA:0001507
Synonyms: trabeculae cranii
Parent terms: is a chondrocranium cartilage; part of neurocranial trabecula; part of neurocranium; part of early palate
